Oligodendroblastoma
Homo sapiens, DisGeNET, curated associations

UMLS: C0344461
Class: Neoplastic Process

Associated genes (7):
- DTX1 (deltex E3 ubiquitin ligase 1): score 0.30; CTD; 1 papers
- GDNF (glial cell derived neurotrophic factor): score 0.30; CTD; 1 papers
- HES1 (hes family bHLH transcription factor 1): score 0.30; CTD; 1 papers
- IDH1 (isocitrate dehydrogenase (NADP(+)) 1): score 0.30; CTD; 1 papers
- IDH2 (isocitrate dehydrogenase (NADP(+)) 2): score 0.30; CTD; 1 papers
- HEY1 (hes related family bHLH transcription factor with YRPW motif 1): score 0.30; CTD; 1 papers
- GFOD3P (Gfo/Idh/MocA-like oxidoreductase domain containing 3, pseudogene): score 0.30; CTD; 1 papers
